GO term: negative regulation of inhibitory synapse assembly
Species: Macaca mulatta
Database: Gene Ontology annotations
Description: Any process that stops, prevents or reduces the frequency, rate or extent of inhibitory synapse assembly.
Identifier: GO:1905703
Synonyms: down regulation of inhibitory synapse assembly; down regulation of inhibitory synapse formation; down-regulation of inhibitory synapse assembly; down-regulation of inhibitory synapse formation; downregulation of inhibitory synapse assembly; downregulation of inhibitory synapse formation
Parent terms: is a negative regulation of synapse assembly; is a regulation of inhibitory synapse assembly
Regulates: negatively regulates inhibitory synapse assembly
Aspect: biological process
Evidence codes: IEA electronic annotation

Genes annotated directly (1):
- CBLN1 (cerebellin 1 precursor): involved in, IEA
